# interleukin-18 binding

Organism: Gallus gallus
Source: Gene Ontology annotations
Aspect: molecular function
Evidence codes: IEA electronic annotation

Binding to interleukin-18.

Genes annotated directly (2):
- IL18BP (interleukin 18 binding protein): enables, IEA
- IL18R1 (interleukin 18 receptor 1): enables, IEA

Identifier: GO:0042007
Synonyms: IL-18 binding
Parent terms: is a cytokine binding
